# PRDM8 (PR/SET domain 8)

Organism: Homo sapiens
Source: ChEA3 tissue library, pancreas
Content: genes co-expressed with the factor in samples of this tissue

Co-expressed genes (300):
ANTXR2, SEMA3A, RP11-545J16.1, NT5E, CALB2, EREG, SPRY4, SH3TC2, SLCO1B7, TFAP2A, RUMY3, PYGB, SMURF2, IL9RP3, MOK, GART, CGREF1, PRR11, GPAT3, SIX4, BCAR3, F2R, TNFRSF6B, IGKV1OR-2, RP11-251G23.2,
SIX1, SMARCD2, RP1-272E8.1, NUF2, RCOR1, COLGALT1, RP11-22B23.2, ARF6, HOXB9, ICAM5, RP11-551L14.8, PHLDA1, IGF2BP3, MYOF, SLCO1B3, RP11-551L14.7, CTD-3199J23.6, TOP2A, CTF1, CTB-52I2.4, ERI1, CAPRIN2, ZNF217, ZNF280A, NEMP2,
SLC5A3, LMNB1, HTR6, HSD17B1P1, WARS1, ASPM, MYC, PLBD1, OSR1, SLC38A2, HFE, HOXB8, RP11-575G13.2, CTD-2318O12.1, UHRF2, DONSON, AC012512.1, IL9R, ALG1L13P, SHC3, TOP1, CUBN, CHEK2, LTB4R2, ABCA10,
LIPA, DNTTIP1, MASTL, MTCYBP21, ZKSCAN8P1, TNFRSF10A, EPHX4, BTN2A3P, IRS1, NFU1P2, SERPINB9, RP11-864G5.1, COL6A4P1, RAP2B, ATG16L1, TRAP1, NR2F1, STMN3, DARS2, GABRD, KIF14, TCFL5, CCDC166, CYB5B, RP11-599J14.2,
BARX2, PTX3, ALDH7A1, CCT7P2, DLX1, GNL3LP1, KIF18B, LRRC37A6P, RRP1B, DLGAP5, HOXA11, RP11-125O5.2, ANKRD50, GPSM2, SLC39A10, PAICS, SHCBP1, EPHA4, MCIDAS, OTX1, LRRC71, DLG1, NET1, OSBPL3, WDR27,
GNRH1, DOCK11, GAPDHP14, ERMP1, ARL4C, EIF2S3, HNRNPA1P59, UHRF1, TARBP1, CLDN11, NPAS2, IL27RA, RTTN, CIT, RSPO4, MCCC2, SMC4, CCDC68, DNER, MTND5P1, STIL, AANAT, CCDC71L, FAM86JP, CEP170,
ADSS2, EMP1, LBR, TPTE2P6, WDHD1, RP11-295P22.2, NDC1, HMMR, SLC20A1, NCAPD2, IGF2BP2, CDCA7, DPYD, CBY2, HSD3B7, MTHFD1, PRX, RAET1K, SEMA3C, TEX22, ZNF861P, AC018641.7, GMPS, PSPC1P1, RFWD3,
KIF11, EZH2, PKD1L1, ADARB1, CDCA2, MYH16, EMP3, NCAPG, SPRY1, PLAU, ULBP3, SLCO1B1, FEZ2, SRPK1, GNE, ASIC1, RP11-331H2.4, ECT2, DNAAF5, THSD1, GTF2H3, CCDC9B, EFTUD2, CDC25B, HEXIM1,
DHTKD1, ESYT2, KIF20B, GS1-393G12.13, KIF18A, NPAS1, EME1, TUFM, FAM86GP, SEC14L1, CSE1L, SPACDR, RAB27B, UGT1A12P, PODXL, AK4P3, IQGAP3, ADGRG6, MCM6, STK17A, LLNLR-271C9.1, H2AP, FMNL2, IGFBP6, RP11-343C2.10,
LMNB2, WWTR1, IFITM1, RP11-178C3.8, ADAM11, RP11-573D15.1, C10orf55, SMS, ERCC1, NRROS, KNTC1, SPATA25, PRNP, HPCAL1, GEMIN5, HNRNPA1P10, MTND6P21, MRPS36P5, RP4-800G7.3, NMT2, MBTPS2, DHFR, FERMT1, DTL, RP11-294L11.1,
SMAGP, NAP1L4P1, RBBP7, PRKCI, PFN1P6, ADCY7, MYO18A, DESI2, NGEF, BZW2, CCNA2, TLR6, DUSP5P1, KAZALD1, AC011290.5, ACSF2, NTSR1, ENTREP3, EN2, AXL, HMGA1P8, SECTM1, JADE2, DEPDC1B, BCAN,
NUDT21, ZNF300, RP11-96J15.1, AC243687.1, GINS4, POLG2, CACNG6, SNTB2, COL13A1, NUP155, PLK4, UBE2E3, CASTOR1, GOLGA8H, RP11-329A14.1, AC006449.1, AC006449.2, NCAPG2, CFL1P5, SPTLC2, CKAP5, SNX5, MRPL30, SNORC, CDC6
